# ZSCAN16 (zinc finger and SCAN domain containing 16)

Organism: Homo sapiens
Source: ChEA3 tissue library, urinary
Content: genes co-expressed with the factor in samples of this tissue

Co-expressed genes (300):
CCDC43, PGBD1, YAE1, PUS3, KIAA1586, TYW2, HDAC2, PSMA4, GMNN, PAK1IP1, C14orf119, MAD2L1BP, KNSTRN, HNRNPC, COIL, GTPBP4, C18ORF21, SNRPC, PINX1, TAF11, HAUS1, ZNF830, RAMAC, FKBP3, EEF1E1,
MRS2, NUFIP1, MRM2, SSBP1, ZBED8L, LTV1, CDC25C, RNF8, PDCL3, SDAD1, ELAVL2, RAE1, NAA35, CCNB2, FBXO5, RHOQP1, EXOSC9, PPIL1, SRP19, PTRH2, RIOK2, MTNAP1, GARIN5A, H2AZ1, KPNA2,
CENPQ, RTRAF, ZNF416, RPAP3, TTK, MRPL13, CCDC59, CDKN3, TBCC, GPATCH4, GNG3, SUMO2, PTTG1, BRCC3, ABT1, CHRNA3, LRR1, TLCD1, RIOK1, HNRNPR, TFAM, RLN2, KIF4A, DNAAF2, SUPT16H,
CCNA2, METTL23, MIS12, SF3A3, PPP2R3C, ABCF1, RAD51AP1, PSMD10, VRK1, SSB, TIMCC, SRSF3, GAP43, ALG8, DBF4, DNAJC9, SNRPD3, PRDX4, PSMD12, WDHD1, NOL11, AURKA, ALKBH1, FAF2, BUB1,
TXNL4A, BUB3, MRPL16, RAN, CDCA8, YTHDF2, ATOH1, ILF2, NGDN, TTC9C, CDC6, RFXAP, TEFM, PLAC1, SKA3, TMX1, SKA2, BCAS2, CCT6A, NDC80, NIFK, RPP38, MESD, SART3, CCDC77,
FAM217B, RPP30, TGDS, PSMC1, NUDT5, PSMA6, CDCA2, RARS2, CDK1, C10orf88, KIF11, MRPS10, TRMT6, RRP36, CKAP2, WDR54, NCAPG, PIGW, C6orf52, EXOSC8, MCRIP2P1, ATP23, CLP1, AIMP2, PSMD1,
TDG, GEMIN7, RFC3, BCCIP, NHLH1, BUB1B, CCNB1, NCAPH, CENPU, ACAT2, ZWILCH, CDC20, BYSL, STIL, VTA1, XRN2, NUSAP1, DLGAP5, EIF2AK1, TPX2, ZNF286A, PCNA, MAD2L1, TIMM22, RSL1D1,
PRPF40A, DDX20, DDIAS, TSR1, PDCD2, CBX1, PPM1G, NUF2, RARS1, ELOVL4, NKIRAS2, SMNDC1, TTC1, XPO5, ATP6V1G2, TRMT10C, SAAL1, YARS2, RP11-474G23.1, RAD21, KIF23, TMA16, CIAPIN1, NCAPG2, POLR1F,
BOD1, CAAP1, RPL26L1, CDC5L, CCDC137, HMGN2, SET, ARL16, CMAS, UQCC6, PTPMT1, TRIM37, MTF2, SPIN2B, DSCC1, KIF18A, GINS1, CDC23, DNA2, CHEK1, PSMA3, KIF15, NUDT15, PSMB2, MRPS7,
MRTO4, EID2, TMSB15B, ELAC1, MAP6D1, NAE1, TXNDC16, NEUROG1, MELK, MAGOHB, SRPK1, RNASEH1, RPS3AP5, FXN, SNRNP40, PWP1, RPP40, SNRPA1, UQCC4, KIF2C, PRIM1, ZW10, MASTL, XRCC5, TOB2P1,
NOLC1, KLHL23, CCNJ, HEATR6, COQ3, XRCC4, KIF20A, GPN3, RP1-27O5.3, RANBP1, TARS1, KIF14, THYN1, MRPL11, MCM3, C4orf46, CCT8, BUD13, AKIRIN1, PIMREG, PAICS, SASS6, KIFBP, CSE1L, ZUP1,
DDX28, PSMB5, PHF5A, PAFAH1B3, DBIL5P, ZNF511, HMMR, ZSCAN9, SAE1, BRIX1, OIP5, COA4, NELFE, KATNA1, DOLK, C8orf76, ACP1, USP39, RAD54B, SNRPF, PSMC6, NEDD1, TOP2A, ACTR6, SMIM10L1
